Disease: familial partial lipodystrophy type 1
Species: Homo sapiens
Database: Rat Genome Database disease ontology annotations
Description: A familial partial lipodystrophy characterized by loss of adipose tissue that is confined to the extremities with normal or increased fat in other areas of the body.
Identifier: DOID:0070207
Synonyms: familial partial lipodystrophy, Kobberling type; familial partial lipodystrophy, Köbberling type; FPLD1
Parent terms: is a familial partial lipodystrophy
Evidence codes: IAGP association of genotype and phenotype

Genes annotated directly (1):
- NOTCH3 (notch receptor 3): IAGP from ClinVar; IAGP from OMIM
